# T-Cell Prolymphocytic Leukemia

Organism: Homo sapiens
Source: Harmonizome dataset DisGeNET Gene-Disease Associations
Set type: disease
Association: gene-disease associations curated from genetic association studies
Measurement: genetic association by data aggregation from genome-wide association and other genetic association studies

Genes (48):
TBC1D9 TNFRSF8 IRS1 SULF1 DNTT ID2 PRDM2 TRD CDKN1B TP53 NOS1 S100B TCL1A SULF2 S100A1 BCL10 TCL1B EZH2 JAK3 TRB ALK C11orf65 JAK1 KLRB1 VEGFA
IL2RA MYC HERC1 ATM STAT5B NOS2 CD52 SELL MTCP1 ABCB1 CD38 MS4A1 BAAT STAT3 NOTCH1 SEPTIN9 BCL2 ABL1 IL2RG SOAT1 SAMHD1 HERC2 TRA

Link: https://www.disgenet.org/browser/0/1/0/C2363142
